# GOBP_PROTEIN_NITROSYLATION

Organism: Mus musculus
Source: MSigDB 2026.2.Mm, GO biological process

protein nitrosylation

Members (11):
Nos1 Nos2 Ncoa7 S100a9 Gm5849 Oxr1 Gapdh Ddah1 S100a8 Adh5 Tbc1d24

Exact source: GO:0017014
